ARID2 (AT-rich interaction domain 2) (part 5 of 7)
Homo sapiens, GTRD 20.06

Method: at least one ChIP-seq meta-cluster of the factor in the promoter, -1000 to +100 bp from the transcription start site

Bound genes, continued:
LIX1L-AS1, LL0XNC01-250H12.3, LLGL1, LLGL2, LLPH, LLPH-DT, LMAN1, LMAN2, LMAN2L, LMBR1, LMBR1L, LMBRD1, LMBRD2, LMCD1, LMF1, LMF2, LMLN, LMNA, LMNB1, LMNB1-DT, LMNB2, LMNTD1, LMNTD2, LMO1, LMO2,
LMO4, LMO7, LMO7-AS1, LMTK1, LMTK2, LMTK3, LMX1B, LMX1B-DT, LNC-LBCS, LNCATV, LNCOC1, LNCTAM34A, LNP1, LNPEP, LNPK, LNX1, LNX2, LOC100128093, LOC100128770, LOC100129215, LOC100129434, LOC100129554, LOC100129589, LOC100130612, LOC100130801,
LOC100133252, LOC100287290, LOC100287808, LOC100288123, LOC100288637, LOC100289230, LOC100419318, LOC100419851, LOC100419928, LOC100420066, LOC100422399, LOC100422497, LOC100505942, LOC100506235, LOC100506474, LOC100507053, LOC100507250, LOC100533667, LOC100652758, LOC100996437, LOC100996660, LOC101926907, LOC101927143, LOC101927344, LOC101927377,
LOC101927557, LOC101927572, LOC101927608, LOC101927609, LOC101927687, LOC101927702, LOC101927708, LOC101927993, LOC101928053, LOC101928450, LOC101928557, LOC101928894, LOC101928965, LOC101928994, LOC101929270, LOC101929372, LOC101929408, LOC101929488, LOC101929536, LOC101929566, LOC101929609, LOC101929657, LOC101929698, LOC101930100, LOC102723305,
LOC102723324, LOC102723566, LOC102723690, LOC102723701, LOC102723834, LOC102723896, LOC102724023, LOC102724087, LOC102724135, LOC102724159, LOC102724594, LOC105274304, LOC105369167, LOC105369187, LOC105369558, LOC105369728, LOC105369885, LOC105370024, LOC105370047, LOC105370103, LOC105370532, LOC105370769, LOC105370777, LOC105370792, LOC105370921,
LOC105370947, LOC105371062, LOC105371083, LOC105371200, LOC105371240, LOC105371430, LOC105371899, LOC105371956, LOC105372146, LOC105372165, LOC105372295, LOC105372424, LOC105372430, LOC105372480, LOC105372558, LOC105372705, LOC105372710, LOC105372969, LOC105373418, LOC105373974, LOC105374308, LOC105374796, LOC105374971, LOC105375977, LOC105375992,
LOC105376060, LOC105376805, LOC105376944, LOC105377134, LOC105377329, LOC105378289, LOC105378482, LOC105379100, LOC107984010, LOC107984643, LOC107984851, LOC107984948, LOC107985020, LOC107985101, LOC107985532, LOC107986277, LOC107986337, LOC107986951, LOC107987014, LOC112268270, LOC115308161, LOC122526780, LOC124900192, LOC124900193, LOC124900217,
LOC124900268, LOC124900275, LOC124900291, LOC124900306, LOC124900316, LOC124900339, LOC124900372, LOC124900375, LOC124900380, LOC124900399, LOC124900402, LOC124900430, LOC124900443, LOC124900553, LOC124900637, LOC124901355, LOC124901405, LOC124901582, LOC124901619, LOC124902108, LOC124902280, LOC124902453, LOC124902629, LOC124902723, LOC124902752,
LOC124902769, LOC124902803, LOC124902827, LOC124902888, LOC124903031, LOC124903398, LOC124903629, LOC124903667, LOC124903670, LOC124903750, LOC124903852, LOC124903931, LOC124903956, LOC124904039, LOC124904048, LOC124904072, LOC124904154, LOC124904362, LOC124904411, LOC124904522, LOC124904542, LOC124904544, LOC124904613, LOC124904631, LOC124904634,
LOC124904642, LOC124904686, LOC124904695, LOC124904795, LOC124904890, LOC124904917, LOC124905119, LOC124905134, LOC124905176, LOC124906209, LOC124906712, LOC124907725, LOC124907880, LOC124907890, LOC124908064, LOC124909376, LOC127814295, LOC283683, LOC285638, LOC388282, LOC389199, LOC390332, LOC400622, LOC401442, LOC642361,
LOC645967, LOC646012, LOC729732, LOC730098, LOC730668, LOC93429, LOH12CR2, LONP1, LONP2, LONRF1, LONRF2P1, LONRF3, LOX, LOXL1-AS1, LOXL2, LOXL3, LPAR1, LPAR2, LPAR3, LPCAT1, LPCAT2, LPCAT3, LPCAT4, LPGAT1, LPGAT1-AS1,
LPIN1, LPIN2, LPIN3, LPP, LPP-AS2, LPXN, LRAT, LRATD1, LRATD2, LRBA, LRCH1, LRCH3, LRCH4, LRFN2, LRFN3, LRFN4, LRFN5, LRGUK, LRIF1, LRIG1, LRIG2, LRIG2-DT, LRIG3, LRIG3-DT, LRMDA,
LRP1, LRP10, LRP11, LRP12, LRP2BP, LRP3, LRP4, LRP4-AS1, LRP5, LRP5L, LRP6, LRP8, LRPAP1, LRPPRC, LRR1, LRRC1, LRRC10B, LRRC14, LRRC15, LRRC20, LRRC23, LRRC24, LRRC27, LRRC28, LRRC3,
LRRC3-DT, LRRC32, LRRC32-AS1, LRRC36, LRRC37A17P, LRRC37A3, LRRC37A5P, LRRC37A6P, LRRC37B, LRRC3B, LRRC4, LRRC40, LRRC41, LRRC42, LRRC45, LRRC46, LRRC47, LRRC49, LRRC4B, LRRC4C, LRRC51, LRRC53, LRRC56, LRRC57, LRRC58,
LRRC59, LRRC61, LRRC63, LRRC7, LRRC71, LRRC72, LRRC74B, LRRC75A, LRRC75B, LRRC78P, LRRC8A, LRRC8B, LRRC8C, LRRC8C-DT, LRRC8D, LRRC8E, LRRCC1, LRRD1, LRRFIP1, LRRFIP2, LRRIQ1, LRRIQ3, LRRK1, LRRK2, LRRN1,
LRRN4, LRRN4CL, LRRTM1, LRSAM1, LRWD1, LSG1, LSM1, LSM10, LSM11, LSM12, LSM14A, LSM14B, LSM2, LSM3, LSM4, LSM5, LSM6, LSM7, LSM8, LSP1, LSP1P4, LSR, LSS, LST1, LTA4H,
LTAP1, LTB4R2, LTBP1, LTBP2, LTBP3, LTBP4, LTC4S, LTN1, LTO1, LTV1, LUARIS, LUC7L, LUC7L2, LUC7L3, LUCAT1, LUM, LURAP1, LURAP1L, LURAP1L-AS1, LUZP1, LUZP2, LXN, LY6E, LY6G5C, LY6G6D,
LY6H, LYAR, LYL1, LYN, LYNX1, LYPD3, LYPD5, LYPD6, LYPD6B, LYPLA1, LYPLA2, LYPLAL1, LYPLAL1-DT, LYRM1, LYRM2, LYRM4, LYRM7, LYRM9, LYSET, LYSMD1, LYSMD2, LYSMD3, LYSMD4, LYST, LZIC,
LZTFL1, LZTR1, LZTS1, LZTS2, LZTS3, M1AP, M6PR, MAB21L3, MACC1, MACF1, MACIR, MACO1, MACROD1, MACROD2, MACROH2A1, MACROH2A2, MAD1L1, MAD2L1, MAD2L1BP, MAD2L2, MADCAM1, MADD, MADD-AS1, MAEA, MAEL,
MAF, MAF1, MAFA, MAFB, MAFF, MAFG, MAFG-AS1, MAFK, MAFTRR, MAG, MAGED1, MAGED2, MAGEE1, MAGEF1, MAGEH1, MAGI1, MAGI2, MAGI2-AS3, MAGI3, MAGIX, MAGOH, MAGOH-DT, MAGOHB, MAGT1, MAHAC,
MAIP1, MAK, MAK16, MAL2, MALAT1, MALL, MALSU1, MALT1, MALT1-AS1, MAMDC4, MAML1, MAML2, MAML3, MAMLD1, MAMSTR, MAN1A1, MAN1A2, MAN1B1, MAN1B1-DT, MAN1C1, MAN2A1, MAN2A2, MAN2B1, MAN2B2, MAN2C1,
MANBA, MANBAL, MANEA, MANEA-DT, MANEAL, MANF, MANSC1, MAOA, MAP1A, MAP1B, MAP1LC3A, MAP1LC3B, MAP1LC3C, MAP1S, MAP2, MAP2K1, MAP2K2, MAP2K3, MAP2K4, MAP2K4P1, MAP2K5, MAP2K5-DT, MAP2K6, MAP2K7, MAP3K1,
MAP3K10, MAP3K11, MAP3K12, MAP3K13, MAP3K14, MAP3K15, MAP3K2, MAP3K2-DT, MAP3K20, MAP3K21, MAP3K3, MAP3K4, MAP3K4-AS1, MAP3K5, MAP3K6, MAP3K7, MAP3K7CL, MAP3K8, MAP3K9, MAP3K9-DT, MAP4, MAP4K1, MAP4K2, MAP4K3, MAP4K3-DT,
MAP4K4, MAP4K5, MAP6, MAP6D1, MAP7-AS1, MAP7D1, MAP7D3, MAP9, MAPDA, MAPK1, MAPK10, MAPK11, MAPK12, MAPK14, MAPK15, MAPK1IP1L, MAPK3, MAPK4, MAPK6, MAPK6-DT, MAPK7, MAPK8, MAPK8IP1, MAPK8IP2, MAPK8IP3,
MAPK9, MAPK9-DT, MAPKAP1, MAPKAPK2, MAPKAPK3, MAPKAPK5, MAPKAPK5-AS1, MAPKBP1, MAPRE1, MAPRE2, MAPRE3, MAPT, MAPT-IT1, MARCHF1, MARCHF10, MARCHF10-DT, MARCHF2, MARCHF3, MARCHF4, MARCHF5, MARCHF6, MARCHF6-DT, MARCHF7, MARCHF8, MARCHF9,
MARCKS, MARF1, MARK1, MARK2, MARK3, MARK4, MARS1, MARS2, MARVELD1, MARVELD2, MASCRNA, MAST1, MAST2, MAST3, MAST4, MASTL, MAT1A, MAT2A, MAT2B, MATCAP1, MATCAP2, MATK, MATN1, MATN1-AS1, MATN2,
MATR3, MAU2, MAVS, MAX, MAZ, MB, MBD1, MBD2, MBD3, MBD3L1, MBD4, MBD5, MBD6, MBIP, MBL1P, MBLAC1, MBLAC2, MBNL1, MBNL1-AS1, MBNL2, MBNL3, MBOAT1, MBOAT2, MBOAT7, MBP,
MBTD1, MBTPS1, MBTPS2, MC1R, MC3R, MC5R, MCAM, MCAT, MCC, MCCC1, MCCC2, MCCD1, MCEE, MCF2L, MCF2L2, MCF2L2P1, MCFD2, MCHR2-AS1, MCIDAS, MCL1, MCM10, MCM2, MCM3, MCM3AP, MCM3AP-AS1,
MCM4, MCM5, MCM6, MCM7, MCM8, MCM8-AS1, MCM9, MCMBP, MCMDC2, MCOLN1, MCOLN3, MCPH1, MCPH1-DT, MCRIP1, MCRIP2, MCRS1, MCTP1, MCTP2, MCTS1, MCTS2, MCU, MCUB, MCUR1, MDC1, MDFIC,
MDGA1, MDH1, MDH1B, MDH2, MDK, MDM2, MDM4, MDN1, MDP1, ME1, ME2, ME3, MEA1, MEAF6, MEAK7, MECOM, MECP2, MECR, MED1, MED10, MED12, MED12L, MED13, MED13L, MED14,
MED15, MED15P9, MED16, MED17, MED18, MED19, MED20, MED21, MED22, MED23, MED24, MED25, MED26, MED27, MED28, MED28-DT, MED29, MED30, MED31, MED4, MED6, MED7, MED8, MED9, MEF2A,
MEF2C, MEF2C-AS1, MEF2D, MEG3, MEGF10, MEGF11, MEGF6, MEGF8, MEGF9, MEIG1, MEIOB, MEIOC, MEIS1, MEIS2, MEIS3, MELK, MELTF, MELTF-AS1, MEMO1, MEMO1P4, MEN1, MEOX1, MEOX2, MEPCE, MERTK,
MESD, MESP1, MEST, MESTIT1, MET, METAP1, METAP1D, METAP2, Metazoa_SRP, METRN, METRNL, METTL1, METTL13, METTL14, METTL14-DT, METTL15, METTL16, METTL17, METTL18, METTL21A, METTL22, METTL23, METTL25, METTL25B, METTL26,
METTL27, METTL2A, METTL2B, METTL3, METTL4, METTL5, METTL6, METTL8, METTL9, MEX3A, MEX3B, MEX3C, MEX3D, MFAP3, MFAP5, MFF, MFF-DT, MFGE8, MFHAS1, MFN1, MFN2, MFSD1, MFSD11, MFSD12, MFSD2A,
MFSD2B, MFSD6, MFSD8, MGA, MGAT1, MGAT2, MGAT3, MGAT4A, MGAT4B, MGAT5, MGAT5B, MGC12916, MGC16275, MGLL, MGME1, MGMT, MGP, MGRN1, MGST1, MGST3, MHENCR, MIA2, MIA2-AS1, MIA3, MIAT,
MIATNB, MIB1, MIB2, MICA, MICAL1, MICAL2, MICAL3, MICALL1, MICALL2, MICB, MICOS10, MICOS10-DT, MICOS13, MICU1, MICU2, MICU3, MID1, MID1IP1, MID2, MIDEAS, MIDEAS-AS1, MIDN, MIEF1, MIEF2, MIEN1,
MIER1, MIER2, MIER3, MIF, MIF4GD, MIF4GD-DT, MIGA1, MIGA2, MIIP, MILIP, MIMS1, MIMS2, MIMT1, MINAR1, MINCR, MINDY1, MINDY2, MINDY2-DT, MINDY3, MINDY4, MINK1, MINPP1, MIOS, MIOX, MIP,
MIPEP, MIPEPP3, MIPOL1, MIR100HG, MIR106AHG, MIR106B, MIR1224, MIR1226, MIR124-1HG, MIR1244-2, MIR1255B2, MIR1258, MIR125B1, MIR125B2, MIR1273C, MIR1289-1, MIR129-2, MIR1302-3, MIR1302-4, MIR130AHG, MIR132, MIR135B, MIR137HG, MIR145, MIR146B,
MIR1470, MIR148B, MIR149, MIR150, MIR151A, MIR153-1, MIR1538, MIR155HG, MIR17HG, MIR181A2HG, MIR191, MIR1915, MIR1915HG, MIR193A, MIR193B, MIR193BHG, MIR194-2HG, MIR196A2, MIR199A2, MIR199B, MIR203A, MIR205HG, MIR210, MIR210HG, MIR2113HG,
MIR212, MIR219A1, MIR219A2HG, MIR221, MIR222, MIR22HG, MIR23A, MIR25, MIR26A2, MIR27A, MIR297, MIR301B, MIR3074, MIR30A, MIR3120, MIR3124, MIR3128, MIR3138, MIR3143, MIR3153, MIR3154, MIR3155A, MIR3158-2, MIR3178, MIR3180-4,
MIR3180-5, MIR3181, MIR3187, MIR3188, MIR3189, MIR3190, MIR3193, MIR3195, MIR3197, MIR3199-2, MIR320A, MIR324, MIR328, MIR33A, MIR33B, MIR345, MIR34AHG, MIR3613, MIR3621, MIR3622B, MIR3650, MIR3651, MIR3659HG, MIR3661, MIR3663,
MIR3665, MIR3678, MIR3680-2, MIR3684, MIR375, MIR378A, MIR378D2HG, MIR378H, MIR3908, MIR3912, MIR3913-1, MIR3914-1, MIR3918, MIR3928, MIR3936HG, MIR3939, MIR3944, MIR425, MIR4256, MIR4258, MIR4259, MIR4273, MIR4281, MIR4292, MIR4322,
MIR4323, MIR4328, MIR4422HG, MIR4434, MIR4435-2HG, MIR4449, MIR4453HG, MIR4458HG, MIR4466, MIR4470, MIR4479, MIR4482, MIR4492, MIR4497, MIR449C, MIR4500HG, MIR4505, MIR4512, MIR4513, MIR4515, MIR4519, MIR4521, MIR4522, MIR4525, MIR4530,
MIR4536-1, MIR4638, MIR4645, MIR4656, MIR4664, MIR4665, MIR4666A, MIR4672, MIR4674, MIR4708, MIR4710, MIR4717, MIR4727, MIR4728, MIR4733, MIR4733HG, MIR4734, MIR4746, MIR4754, MIR4757, MIR4767, MIR4777, MIR4787, MIR4795, MIR4999,
MIR5087, MIR5091, MIR5093, MIR5188, MIR5189, MIR542, MIR548AL, MIR548AP, MIR548AU, MIR548AW, MIR548H3, MIR550A2, MIR550B2, MIR5582, MIR5588, MIR563, MIR5684, MIR5695, MIR5696, MIR570, MIR5707, MIR5708, MIR574, MIR600HG, MIR6076,
MIR6089, MIR6090, MIR6126, MIR615, MIR616, MIR635, MIR638, MIR647, MIR648, MIR6504, MIR6508, MIR6509, MIR6515, MIR659, MIR661, MIR6728, MIR6737, MIR6740, MIR6747, MIR6775, MIR6776, MIR6777, MIR6781, MIR6783, MIR6786,
MIR6790, MIR6797, MIR6811, MIR6821, MIR6825, MIR6827, MIR6853, MIR6859-1, MIR6859-4, MIR6892, MIR6894, MIR7-3, MIR7-3HG, MIR7111, MIR7155, MIR759, MIR760, MIR762, MIR762HG, MIR765, MIR7845, MIR7854, MIR877, MIR9-1HG, MIR9-3HG,
MIR924HG, MIR93, MIR933, MIR99A, MIR99AHG, MIRLET7A1, MIRLET7A1HG, MIRLET7A2, MIRLET7C, MIRLET7D, MIRLET7F1, MIRLET7I, MIRLET7IHG, MIS12, MIS18A, MIS18BP1, MISFA, MISO1, MISP3, MITD1, MITF, MIX23, MKI67, MKKS, MKLN1,
MKLN1-AS, MKNK1, MKNK2, MKRN1, MKRN2, MKRN3, MKRN4P, MKS1, MKX, MLEC, MLF1, MLF1-DT, MLF2, MLH1, MLH3, MLLT1, MLLT10, MLLT3, MLLT6, MLST8, MLX, MLXIP, MLXIPL, MLYCD, MMAB,
MMACHC, MMADHC, MMD, MMD2, MME, MMP11, MMP14, MMP16, MMP17, MMP19, MMP2, MMP24, MMP24OS, MMP25, MMP28, MMRN2, MMS19, MMS22L, MMUT, MN1, MNAT1, MND1, MNMIP1, MNS1, MNT,
MNX1, MOAP1, MOB1A, MOB1B, MOB3A, MOB3B, MOB4, MOBP, MOCOS, MOCS1, MOCS2, MOCS2-DT, MOCS3, MOGS, MOK, MON1A, MON1B, MON2, MORC2, MORC3, MORC4, MORF4L1, MORF4L2, MORN1, MORN2,
MORN3, MORN4, MORN5, MOSMO, MOSPD1, MOSPD2, MOSPD3, MOV10, MOV10L1, MOXD1, MPC1, MPC2, MPDU1, MPDU1-AS1, MPDZ, MPG, MPHOSPH10, MPHOSPH6, MPHOSPH8, MPHOSPH9, MPI, MPIG6B, MPLKIP, MPND, MPP1,
MPP2, MPP3, MPPE1, MPRIP, MPST, MPV17, MPV17L, MPV17L2, MPZL1, MPZL3, MR1, MRAP2, MRAS, MRC2, MRE11, MREG, MRFAP1, MRFAP1L1, MRFAP1L2, MRGBP, MRGPRG-AS1, MRI1, MRM1, MRM2, MRM3,
MRNIP, MRNIP-DT, MRO, MROH1, MROH5, MROH6, MROH7, MROH8, MRPL1, MRPL10, MRPL11, MRPL12, MRPL13, MRPL14, MRPL15, MRPL16, MRPL17, MRPL18, MRPL19, MRPL2, MRPL20, MRPL20-AS1, MRPL21, MRPL22, MRPL24,
MRPL27, MRPL28, MRPL3, MRPL30, MRPL32, MRPL33, MRPL34, MRPL35, MRPL36, MRPL37, MRPL38, MRPL39, MRPL4, MRPL40, MRPL41, MRPL42, MRPL43, MRPL44, MRPL45, MRPL46, MRPL47, MRPL48, MRPL49, MRPL50, MRPL51,
MRPL52, MRPL53, MRPL54, MRPL55, MRPL57, MRPL58, MRPL9, MRPS10, MRPS11, MRPS12, MRPS14, MRPS15, MRPS16, MRPS17, MRPS18A, MRPS18B, MRPS18C, MRPS2, MRPS21, MRPS21P5, MRPS22, MRPS23, MRPS24, MRPS25, MRPS26,
MRPS27, MRPS28, MRPS30, MRPS30-DT, MRPS31, MRPS31P5, MRPS33, MRPS34, MRPS35, MRPS5, MRPS6, MRPS7, MRPS9, MRPS9-AS2, MRRF, MRS2, MRTFA, MRTFB, MRTO4, MSANTD2, MSANTD2-AS1, MSANTD3, MSANTD4, MSC, MSC-AS1,
MSH2, MSH3, MSH4, MSH5, MSH5-SAPCD1, MSH6, MSI1, MSI2, MSL1, MSL2, MSL3, MSL3P1, MSLNL, MSMO1, MSMP, MSN, MSRA, MSRB1, MSRB2, MSRB3, MSS51, MST1, MSTO1, MSX1, MSX2,
MT-ND6, MT-RNR1, MT-TE, MT-TF, MT-TP, MT-TT, MT1X, MT2A, MTA1, MTA1-DT, MTA2, MTA3, MTAP, MTARC1, MTARC2, MTBP, MTCH1, MTCH2, MTCL1, MTCL2, MTCO1P3, MTCO3P12, MTCP1, MTDH, MTERF1,
MTERF2, MTERF3, MTERF4, MTF1, MTF2, MTFMT, MTFP1, MTFR1, MTFR1L, MTFR2, MTG1, MTG2, MTHFD1, MTHFD1L, MTHFD2, MTHFD2L, MTHFD2P1, MTHFR, MTHFS, MTHFSD, MTIF2, MTIF3, MTLN, MTM1, MTMR1,
MTMR10, MTMR11, MTMR12, MTMR14, MTMR2, MTMR3, MTMR4, MTMR7, MTMR8, MTMR9, MTNAP1, MTND5P11, MTNR1A, MTO1, MTOR, MTPAP, MTPN, MTR, MTRES1, MTREX, MTRF1, MTRF1L, MTRFR, MTRR, MTSS1,
MTSS2, MTTP, MTURN, MTUS1, MTUS1-DT, MTUS2, MTX1, MTX2, MTX3, MUC1, MUC5B, MUC6, MUL1, MUS81, MUTYH, MVB12A, MVB12B, MVD, MVK, MVP, MX1, MXD1, MXD3, MXD4, MXI1,
MXRA7, MXRA8, MYADM, MYB, MYBBP1A, MYBL1, MYBL2, MYBPC2, MYC, MYCBP, MYCBP2, MYCBP2-AS1, MYCBPAP, MYCL, MYCL-AS1, MYCNOS, MYD88, MYDGF, MYEF2, MYG1, MYG1-AS1, MYH10, MYH11, MYH14, MYH9,
MYH9-DT, MYHAS, MYL11, MYL12-AS1, MYL12A, MYL12B, MYL3, MYL5, MYL6, MYL6B, MYL6B-AS1, MYLIP, MYLK, MYLK3, MYNN, MYO10, MYO15B, MYO18A, MYO18B, MYO19, MYO1A, MYO1B, MYO1B-AS1, MYO1C, MYO1D,
MYO1E, MYO1F, MYO1G, MYO3B-AS1, MYO5A, MYO5B, MYO5C, MYO6, MYO7A, MYO9A, MYO9B, MYOCD, MYOF, MYOM1, MYOM2, MYOM3, MYORG, MYOZ1, MYPOP, MYRF, MYRIP, MYSM1, MYZAP, MZF1, MZT1,
MZT2A, MZT2B, N4BP1, N4BP2, N4BP2L1, N4BP2L2, N4BP3, NAA10, NAA15, NAA16, NAA20, NAA25, NAA30, NAA35, NAA38, NAA40, NAA50, NAA50P2, NAA60, NAA80, NAAA, NAALADL2, NAB1, NAB2, NABP1,
NABP2, NACA, NACA4P, NACAD, NACC1, NACC2, NADK, NADK2, NADSYN1, NAE1, NAF1, NAGA, NAGK, NAGLU, NAGPA, NAGPA-AS1, NAIF1, NALCN, NALF1, NALF2, NALT1, NAMPT, NAMPT-AS1, NANOS1, NANOS3,
NANP, NANS, NAP1L1, NAP1L2, NAP1L3, NAP1L4, NAPA, NAPB, NAPEPLD, NAPG, NAPRT, NARF, NARF-AS2, NARS1, NARS2, NASP, NAT1, NAT10, NAT14, NAT9, NATD1, NAV1, NAV2, NAV3, NAXD,
NAXD-AS1, NAXE, NBAS, NBDY, NBEA, NBEAL1, NBEAL2, NBN, NBPF1, NBPF11, NBPF12, NBPF14, NBPF15, NBPF19, NBPF25P, NBPF26, NBPF3, NBPF9, NBR1, NBR2, NCALD, NCAM1-AS2, NCAM2, NCAN, NCAPD2,
NCAPD3, NCAPG, NCAPG2, NCAPH, NCAPH2, NCBP1, NCBP2, NCBP2-AS1, NCBP2AS2, NCBP3, NCDN, NCEH1, NCF4, NCK1, NCK1-DT, NCK2, NCKAP1, NCKAP5L, NCKIPSD, NCLN, NCOA1, NCOA2, NCOA3, NCOA4, NCOA5,
NCOA6, NCOA7, NCOR1, NCOR2, NCR3LG1, NCS1, NCSTN, NDC1, NDC80, NDE1, NDEL1, NDFIP1, NDFIP2, NDFIP2-AS1, NDN, NDNF, NDOR1, NDRG1, NDRG2, NDRG3, NDRG4, NDST1, NDST2, NDST3, NDUFA1,
NDUFA10, NDUFA11, NDUFA12, NDUFA13, NDUFA2, NDUFA3, NDUFA5, NDUFA6, NDUFA6-DT, NDUFA7, NDUFA8, NDUFA9, NDUFAB1, NDUFAF1, NDUFAF2, NDUFAF3, NDUFAF4, NDUFAF5, NDUFAF6, NDUFAF7, NDUFAF8, NDUFB1, NDUFB10, NDUFB11, NDUFB2,
NDUFB2-AS1, NDUFB3, NDUFB4, NDUFB4P2, NDUFB5, NDUFB6, NDUFB7, NDUFB8, NDUFB9, NDUFC1, NDUFC2, NDUFC2-KCTD14, NDUFS1, NDUFS2, NDUFS3, NDUFS4, NDUFS5, NDUFS6, NDUFS7, NDUFS8, NDUFV1, NDUFV1-DT, NDUFV2, NDUFV2-AS1, NDUFV3,
NEAT1, NEBL, NECAB2, NECAB3, NECAP1, NECAP2, NECTIN1, NECTIN2, NECTIN3, NEDD1, NEDD4, NEDD4L, NEDD8, NEDD8-MDP1, NEDD9, NEFH, NEFM, NEGR1, NEIL1, NEIL2, NEIL3, NEK1, NEK10, NEK11, NEK2,
NEK2-DT, NEK3, NEK4, NEK4P2, NEK5, NEK6, NEK7, NEK8, NEK9, NELFA, NELFB, NELFCD, NELFE, NELL1, NELL2, NEMF, NEMP1, NEMP2, NEMP2-DT, NENF, NENFP3, NEO1, NEPRO-AS1, NES, NET1,
NETO2, NEU1, NEU3, NEURL1, NEURL1B, NEURL2, NEURL3, NEURL4, NEUROD4, NEUROG2, NEUROG2-AS1, NEUROG3, NEXN, NF1, NF2, NFAM1, NFASC, NFAT5, NFATC1, NFATC2, NFATC2IP, NFATC2IP-AS1, NFATC3, NFATC4, NFE2,
NFE2L1, NFE2L1-DT, NFE2L2, NFE2L3, NFIA, NFIA-AS2, NFIB, NFIB-AS1, NFIC, NFIL3, NFIX, NFKB1, NFKB2, NFKBIA, NFKBIB, NFKBID, NFKBIE, NFKBIL1, NFKBIZ, NFRKB, NFS1, NFU1, NFX1, NFXL1, NFYA,
NFYB, NFYC, NGDN, NGEF, NGF, NGFR, NGLY1, NGRN, NHEJ1, NHERF1, NHERF2, NHLRC1, NHLRC2, NHLRC3, NHLRC4, NHP2, NHS, NHSL1, NHSL3, NIBAN1, NIBAN2, NIBAN3, NICN1, NICOL1, NID1,
NID2, NIF3L1, NIFK, NIFK-AS1, NIN, NINJ1, NINL, NIP7, NIPA1, NIPA2, NIPAL1, NIPAL2, NIPAL3, NIPBL, NIPSNAP1, NIPSNAP2, NIPSNAP3A, NIPSNAP3B, NISCH, NIT1, NIT2, NKAIN1, NKAIN2, NKAIN3, NKAIN4,
NKAP, NKAPD1, NKAPP1, NKD1, NKD2, NKILA, NKIRAS1, NKIRAS2, NKRF, NKTR, NKX1-1, NKX1-2, NKX2-1, NKX2-3, NKX3-1, NKX3-2, NKX6-1, NLE1, NLGN1, NLGN2, NLGN3, NLK, NLN, NLRC5, NLRP1,
NLRP14, NLRP3, NLRP7, NLRX1, NMB, NMBR, NMD3, NME1, NME1-NME2, NME2, NME3, NME4, NME6, NME7, NME9, NMNAT1, NMRAL1, NMRAL2P, NMRK1, NMT1, NMT2, NMU, NMUR1, NNMT, NNT,
NOA1, NOAZFP, NOB1, NOC2L, NOC3L, NOC4L, NOCT, NOD1, NOG, NOL10, NOL11, NOL12, NOL3, NOL4L, NOL6, NOL7, NOL8, NOL9, NOLC1, NOM1, NOMO1, NOMO3, NONO, NOP10, NOP14,
NOP16, NOP2, NOP53, NOP56, NOP58, NOP9, NOPCHAP1, NORAD, NOS1AP, NOS2P4, NOS3, NOSIP, NOTCH1, NOTCH2, NOTCH2NLA, NOTCH2P1, NOTCH3, NOTUM, NOVA1, NOVA1-DT, NOVA2, NOX5, NOXA1, NOXO1, NPAS1,
NPAS2, NPAS3, NPAT, NPB, NPC1, NPC1L1, NPC2, NPDC1, NPEPPS, NPEPPSP1, NPFF, NPFFR2, NPHP1, NPHP3, NPHP3-ACAD11, NPHP3-AS1, NPHP4, NPHS1, NPIPB2, NPL, NPLOC4, NPM1, NPM3, NPNT, NPPA,
NPPB, NPPC, NPR2, NPR3, NPRL2, NPRL3, NPTN, NPTX1, NPTX2, NPTXR, NPW, NPY1R, NPY5R, NQO1, NQO1-DT, NQO2, NQO2-AS1, NR1D1, NR1D2, NR1H2, NR1H3, NR1I3, NR2C1, NR2C2, NR2C2AP,
NR2E1, NR2F1, NR2F1-AS1, NR2F2, NR2F2-AS1, NR2F6, NR3C1, NR3C2, NR4A1, NR4A1AS, NR4A2, NR4A3, NR5A1, NR6A1, NRAD1, NRARP, NRAS, NRAV, NRBF2, NRBP1, NRBP2, NRCAM, NRDC, NRDE2, NREP,
NREPP2, NRF1, NRG1, NRG2, NRG3, NRG4, NRGN, NRIP1, NRIP3, NRIP3-DT, NRL, NRM, NRN1, NRN1L, NRP1, NRP2, NRSN2, NRSN2-AS1, NRTN, NRXN1, NRXN1-DT, NRXN2, NRXN3, NSA2, NSD1,
NSD2, NSD3, NSDHL, NSFL1C, NSG1, NSG2, NSL1, NSMAF, NSMCE1, NSMCE1-DT, NSMCE2, NSMCE3, NSMCE4A, NSMF, NSRP1, NSUN2, NSUN3, NSUN4, NSUN5, NSUN5P1, NSUN5P2, NSUN6, NT5C, NT5C2, NT5C3A,
NT5C3B, NT5DC1, NT5DC2, NT5DC3, NT5DC4, NT5E, NT5M, NTAN1, NTAQ1, NTF3, NTF4, NTHL1, NTM-AS3, NTMT1, NTN1, NTN4, NTNG1, NTNG2, NTPCR, NTRAS, NTRK1, NTRK2, NTRK3, NTS, NTSR1,
NUAK1, NUAK2, NUB1, NUBP1, NUBP2, NUBPL, NUCB1, NUCB2, NUCKS1, NUCLEOLIN, NUDC, NUDCD1, NUDCD2, NUDCD3, NUDT1, NUDT10, NUDT11, NUDT12, NUDT13, NUDT14, NUDT16, NUDT16-DT, NUDT16L1, NUDT17, NUDT18,
NUDT19, NUDT19P5, NUDT2, NUDT21, NUDT22, NUDT3, NUDT4, NUDT5, NUDT6, NUDT7, NUDT8, NUDT9, NUF2, NUFIP1, NUFIP2, NUMA1, NUMA1-AS1, NUMBL, NUP107, NUP133, NUP153, NUP155, NUP160, NUP188, NUP205,
NUP210, NUP210L, NUP214, NUP35, NUP37, NUP42, NUP43, NUP50, NUP50-DT, NUP54, NUP58, NUP62, NUP85, NUP88, NUP93, NUP93-DT, NUP98, NUPR1, NUS1, NUSAP1, NUTF2, NUTM1, NUTM2A-AS1, NUTM2B-AS1, NVL,
NWD1, NXF1, NXN, NXNL2, NXPE3, NXPH1, NXPH2, NXPH3, NXPH4, NXT1, NXT2, NYAP1, NYAP2, OAF, OARD1, OAS1, OAS3, OASL, OASL2P, OAT, OAZ1, OAZ2, OAZ3, OBI1, OBSCN-AS1,
OBSL1, OCEL1, OCIAD1, OCIAD2, OCLN, OCRL, ODAD1, ODAD3, ODAD4, ODAM, ODC1, ODF2, ODF2L, ODR4, OFD1, OGA, OGDH, OGDHL, OGFOD1, OGFOD2, OGFOD3, OGFR, OGFR-AS1, OGFRL1, OGG1,
OGT, OIP5, OIP5-AS1, OLA1, OLFM1, OLFM2, OLFM3, OLFML2A, OLFML2B, OLFML3, OLIG1, OLIG2, OLMALINC, OLR1, OMA1, ONECUT1, ONECUT2, OOEP, OPA1, OPA3, OPCML, OPHN1, OPLAH, OPN1SW, OPN3,
OPRL1, OPRM1, OPTN, OR6L2P, OR7A19P, ORAI1, ORAI2, ORAI3, ORC1, ORC2, ORC3, ORC4, ORC5, ORC6, ORM1, ORMDL1, ORMDL2, ORMDL3, OS9, OSBP, OSBP2, OSBPL10, OSBPL11, OSBPL1A, OSBPL3,
OSBPL5, OSBPL6, OSBPL7, OSBPL8, OSBPL9, OSCAR, OSCP1, OSER1, OSER1-DT, OSGEP, OSGEPL1, OSGEPL1-AS1, OSGIN1, OSGIN2, OSMR, OSR1, OSR2, OST4, OSTC, OSTF1, OSTM1, OTOGL, OTOP2, OTUB1, OTUB2,
OTUD1, OTUD3, OTUD4, OTUD5, OTUD6B, OTUD6B-AS1, OTUD7A, OTUD7B, OTULIN, OTULIN-DT, OTULINL, OTX1, OVCA2, OVOL1, OVOL2, OVOS2P, OXA1L, OXA1L-DT, OXCT1, OXGR1, OXLD1, OXNAD1, OXR1, OXSM, OXSR1,
OXTR, P2RX2, P2RX4, P2RX5, P2RX6, P2RX7, P2RY6, P2RY8, P3H1, P3H2, P3H2-AS1, P3H3, P3H4, P4HA1, P4HA2, P4HA3, P4HB, P4HTM, PA2G4, PAAF1, PABIR1, PABIR2, PABIR3, PABPC1, PABPC1L,
PABPC4, PABPC4L, PABPC5, PABPC5-AS1, PABPN1, PACC1, PACRG, PACRG-AS1, PACRGL, PACS1, PACS2, PACSIN2, PACSIN3, PADI1, PADI2, PAF1, PAFAH1B1, PAFAH1B2, PAFAH1B3, PAFAH2, PAG1, PAGR1, PAH, PAICS, PAIP1,
PAIP2, PAIP2B, PAK1, PAK1IP1, PAK2, PAK3, PAK4, PAK5, PALB2, PALD1, PALLD, PALM, PALM2, PALM2AKAP2, PALM3, PALS1, PALS2, PAM, PAM16, PAN2, PAN3, PANK1, PANK1-AS1, PANK2, PANK3,
PANK4, PANX1, PANX2, PAOX, PAPOLA, PAPOLG, PAPSS1, PAPSS2, PAQR3, PAQR4, PAQR5, PAQR5-DT, PAQR6, PAQR8, PAQR9, PAQR9-AS1, PARAIL, PARD3, PARD3B, PARD6A, PARD6B, PARD6G, PARD6G-AS1, PARG, PARGP1,
PARK7, PARL, PARM1, PARN, PARP1, PARP10, PARP12, PARP14, PARP16, PARP2, PARP3, PARP4, PARP6, PARP8, PARP9, PARPBP, PARS2, PARVB, PASK, PATJ, PATL1, PATL1-DT, PATL2, PATZ1, PAWR,
PAWRP1, PAX1, PAX2, PAX6, PAX8-AS1, PAX9, PAXBP1, PAXBP1-AS1, PAXIP1, PAXIP1-DT, PBDC1, PBK, PBLD, PBRM1, PBX1, PBX2, PBX3, PBX4, PBXIP1, PC, PCAT19, PCAT7, PCBD1, PCBD2, PCBP1,
PCBP1-AS1, PCBP2, PCBP2-OT1, PCBP4, PCCA, PCCB, PCDH1, PCDH10, PCDH10-DT, PCDH12, PCDH15, PCDH19, PCDH7, PCDH9, PCDHA10, PCDHA13, PCDHA2, PCDHA3, PCDHA5, PCDHA8, PCDHAC1, PCDHB1-AS1, PCDHB11, PCDHB13, PCDHB14,
PCDHB16, PCDHB17P, PCDHB2, PCDHB5, PCDHB9, PCDHGA10, PCDHGA7, PCDHGB1, PCDHGB7, PCDHGC3, PCED1A, PCED1B, PCF11, PCGF1, PCGF2, PCGF3, PCGF3-AS1, PCGF5, PCGF6, PCID2, PCIF1, PCK2, PCLAF, PCLO, PCM1,
PCMT1, PCMTD1, PCMTD2, PCNA, PCNP, PCNT, PCNX1, PCNX2, PCNX3, PCNX4, PCNX4-DT, PCOLCE, PCOLCE-AS1, PCOLCE2, PCOTH, PCSK1, PCSK1N, PCSK2, PCSK4, PCSK5, PCSK6, PCSK7, PCTP, PCYOX1, PCYOX1L,
PCYT1A, PCYT2, PDAP1, PDCD10, PDCD11, PDCD2, PDCD2L, PDCD4, PDCD5, PDCD6, PDCD6IP, PDCD6IPP2, PDCD7, PDCL, PDCL2, PDCL3, PDE2A, PDE2A-AS1, PDE3A, PDE3B, PDE4A, PDE4B, PDE4C, PDE4D, PDE4D-AS1,
PDE4DIP, PDE4DIPP6, PDE5A, PDE6D, PDE7A, PDE8A, PDE8B, PDE9A, PDF, PDGFA, PDGFA-DT, PDGFB, PDGFC, PDGFD, PDGFRA, PDGFRB, PDGFRL, PDHA1, PDHB, PDHX, PDIA3, PDIA4, PDIA5, PDIA6, PDIK1L,
PDK1, PDK2, PDK3, PDLIM1, PDLIM2, PDLIM3, PDLIM4, PDLIM5, PDLIM7, PDP1, PDP2, PDPK1, PDPR, PDPR2P, PDRG1, PDS5A, PDS5B, PDSS1, PDSS2, PDX1, PDXDC1, PDXDC2P, PDXDC2P-NPIPB14P, PDXK, PDXP,
PDXP-DT, PDZD11, PDZD2, PDZD4, PDZD7, PDZD8, PDZD9, PDZK1, PEA15, PEA15-AS1, PEAK1, PEAK3, PEAR1, PEBP1, PEBP4, PECR, PEDS1, PEDS1-UBE2V1, PEF1, PEG10, PEG3, PELI1, PELI2, PELI3, PELO-AS1,
PELP1, PELP1-DT, PEMT, PEPD, PER1, PER2, PER3, PERM1, PERP, PES1, PET100, PET117, PEX1, PEX10, PEX11A, PEX11B, PEX11G, PEX12, PEX13, PEX14, PEX16, PEX19, PEX2, PEX26, PEX3,
PEX39, PEX5, PEX5L, PEX6, PEX7, PFAS, PFDN1, PFDN2, PFDN4, PFDN5, PFDN6, PFKFB2, PFKFB3, PFKFB3-AS1, PFKFB4, PFKL, PFKM, PFKP, PFN1, PFN2, PFN4, PGAM1, PGAM2, PGAM5, PGAP1,
PGAP2, PGAP3, PGAP4, PGAP6, PGBD1, PGBD2, PGBD4, PGBD5, PGCKA1, PGD, PGF, PGGHG, PGGT1B, PGK1, PGLS, PGLS-DT, PGM1, PGM2, PGM2L1, PGM3, PGM5, PGM5P2, PGP, PGPEP1, PGR,
PGRMC1, PGRMC2, PGS1, PHACTR2, PHACTR3, PHACTR4, PHAF1, PHAX, PHB1, PHB2, PHC1, PHC2, PHC3, PHETA1, PHEX-AS1, PHF1, PHF10, PHF11, PHF12, PHF13, PHF14, PHF19, PHF2, PHF20, PHF20L1,
PHF21A, PHF21B, PHF23, PHF24, PHF3, PHF5A, PHF6, PHF7, PHF8, PHGDH, PHIP, PHKA1, PHKA2, PHKB, PHKG2, PHLDA1, PHLDA1-AS1, PHLDA2, PHLDA3, PHLDB1, PHLDB2, PHLDB3, PHLPP1, PHLPP2, PHOSPHO1,
PHOSPHO2, PHPT1, PHRF1, PHTF1, PHTF2, PHYH, PHYHIPL, PHYKPL, PI4K2A, PI4K2B, PI4KA, PI4KB, PIANP, PIAS1, PIAS2, PIAS3, PIAS4, PIBF1, PICALM, PICART1, PICK1, PIDD1, PIERCE1, PIERCE2, PIEZO1,
PIF1, PIGA, PIGB, PIGBOS1, PIGC, PIGF, PIGG, PIGH, PIGK, PIGL, PIGM, PIGN, PIGO, PIGO-AS1, PIGP, PIGQ, PIGS, PIGT, PIGU, PIGV, PIGW, PIGX, PIGY, PIGZ, PIH1D1,
PIH1D2, PIK3AP1, PIK3C2A, PIK3C2B, PIK3C3, PIK3CA, PIK3CA-DT, PIK3CB, PIK3CD, PIK3CD-AS2, PIK3CG, PIK3IP1, PIK3R1, PIK3R2, PIK3R3, PIK3R4, PIK3R5, PIKFYVE, PILRA, PILRB, PIM1, PIM2, PIM3, PIMREG, PIN1,
PIN1-DT, PIN4, PINK1, PINK1-AS, PINLYP, PINX1, PIP4K2A, PIP4K2B, PIP4K2C, PIP4P1, PIP4P2, PIP5K1A, PIP5K1B, PIP5K1C, PIP5KL1, PIPOX, PIR, PISD, PITHD1, PITPNA, PITPNA-AS1, PITPNB, PITPNC1, PITPNM1, PITPNM2,
PITPNM3, PITRM1, PITX1, PITX1-AS1, PITX2, PITX3, PIWIL4, PIWIL4-AS1, PJA1, PJA2, PJVK, PKD1, PKD1-AS1, PKD1L2, PKD1P6, PKD2, PKD2L2, PKDCC, PKHD1L1, PKIA, PKIB, PKIG, PKM, PKMYT1, PKN1,
PKN2, PKN2-AS1, PKN3, PKNOX1, PKNOX2-DT, PKP2, PKP3, PKP4, PKP4-AS1, PLA2G12A, PLA2G15, PLA2G4A, PLA2G4B, PLA2G4C, PLA2G4D, PLA2G4E-AS1, PLA2G6, PLA2G7, PLA2R1, PLAA, PLAAT1, PLAAT3, PLAAT4, PLAC1, PLAC8,
PLAC9, PLAC9P1, PLAG1, PLAGL1, PLAGL2, PLAU, PLAUR, PLB1, PLBD1, PLBD1-AS1, PLBD2, PLCB2, PLCB3, PLCB4, PLCD1, PLCD3, PLCD4, PLCG1, PLCG1-AS1, PLCH1, PLCL1, PLCL2, PLCXD1, PLCXD2, PLD1,
PLD2, PLD3, PLD4, PLD5, PLD6, PLEC, PLEKHA1, PLEKHA2, PLEKHA3, PLEKHA4, PLEKHA5, PLEKHA6, PLEKHA7, PLEKHA8, PLEKHA8P1, PLEKHB1, PLEKHB2, PLEKHF1, PLEKHF2, PLEKHG1, PLEKHG2, PLEKHG3, PLEKHG4, PLEKHG4B, PLEKHG5,
PLEKHG6, PLEKHH1, PLEKHH2, PLEKHH3, PLEKHJ1, PLEKHM1, PLEKHM1P1, PLEKHM2, PLEKHM3, PLEKHO1, PLEKHO2, PLGRKT, PLIN2, PLIN3, PLIN4, PLIN5, PLK1, PLK2, PLK3, PLK4, PLK5, PLLP, PLOD1, PLOD2, PLOD3
